Ion channels by conductance (ICC)
Drosophila melanogaster, FlyBase gene groups

Identifier: FBgg0000589
Parent terms: subgroup of Ion channels (IC)
Child terms with annotated genes: Chloride channel subunits (CLC) (26); Ion channels of unclassified conductance (UIC) (75); Sodium channel subunits (NAC) (37); Otopetrin-like proton channels (OTOPL) (3); Potassium channel subunits (KCN) (29); Non-selective cation channel subunits (NSCC) (114); Cnnm-type mg[2+]-efflux transporter subunits (CNNM) (1); Calcium channel subunits (CAC) (31)

Chloride channel subunits (CLC) (26):
- alka (alkaliphile)
- Axs (Abnormal X segregation)
- Best1 (Bestrophin 1)
- Best2 (Bestrophin 2)
- Best3 (Bestrophin 3)
- Best4 (Bestrophin 4)
- CG10353 (uncharacterized protein)
- CG3638 (uncharacterized protein)
- CG6927 (uncharacterized protein)
- CG6938 (uncharacterized protein)
- CG8916 (uncharacterized protein)
- ClC-a (Chloride channel-a)
- Clic (Chloride intracellular channel)
- GluClalpha (Glutamate-gated chloride channel subunit alpha)
- GPHR (Golgi pH Regulator)
- Grd (Glycine receptor)
- HisCl1 (Histamine-gated chloride channel subunit 1)
- Lcch3 (Ligand-gated chloride channel homolog 3)
- ort (ora transientless)
- pHCl-1 (pH-sensitive chloride channel 1)
- pHCl-2 (pH-sensitive chloride channel 2)
- Rdl (Resistant to dieldrin)
- SecCl (Secretory chloride channel)
- subdued (subdued)
- tty (tweety)
- wwk (white walker)

Ion channels of unclassified conductance (UIC) (75):
- CG11262 (uncharacterized protein)
- CG13801 (uncharacterized protein)
- CG31693 (uncharacterized protein)
- Gr10a (Gustatory receptor 10a)
- Gr10b (Gustatory receptor 10b)
- Gr21a (Gustatory receptor 21a)
- Gr22a (Gustatory receptor 22a)
- Gr22b (Gustatory receptor 22b)
- Gr22c (Gustatory receptor 22c)
- Gr22d (Gustatory receptor 22d)
- Gr22e (Gustatory receptor 22e)
- Gr22f (Gustatory receptor 22f)
- Gr23a (Gustatory receptor 23a)
- Gr28a (Gustatory receptor 28a)
- Gr28b (Gustatory receptor 28b)
- Gr2a (Gustatory receptor 2a)
- Gr32a (Gustatory receptor 32a)
- Gr33a (Gustatory receptor 33a)
- Gr36a (Gustatory receptor 36a)
- Gr36b (Gustatory receptor 36b)
- Gr36c (Gustatory receptor 36c)
- Gr39a (Gustatory receptor 39a)
- Gr39b (Gustatory receptor 39b)
- Gr43a (Gustatory receptor 43a)
- Gr47a (Gustatory receptor 47a)
- Gr47b (Gustatory receptor 47b)
- Gr57a (Gustatory receptor 57a)
- Gr58a (Gustatory receptor 58a)
- Gr58b (Gustatory receptor 58b)
- Gr58c (Gustatory receptor 58c)
- Gr59a (Gustatory receptor 59a)
- Gr59b (Gustatory receptor 59b)
- Gr59c (Gustatory receptor 59c)
- Gr59d (Gustatory receptor 59d)
- Gr59e (Gustatory receptor 59e)
- Gr59f (Gustatory receptor 59f)
- Gr5a (Gustatory receptor 5a)
- Gr61a (Gustatory receptor 61a)
- Gr63a (Gustatory receptor 63a)
- Gr64a (Gustatory receptor 64a)
- Gr64b (Gustatory receptor 64b)
- Gr64c (Gustatory receptor 64c)
- Gr64d (Gustatory receptor 64d)
- Gr64e (Gustatory receptor 64e)
- Gr64f (Gustatory receptor 64f)
- Gr66a (Gustatory receptor 66a)
- Gr68a (Gustatory receptor 68a)
- Gr77a (Gustatory receptor 77a)
- Gr85a (Gustatory receptor 85a)
- Gr89a (Gustatory receptor 89a)
- Gr8a (Gustatory receptor 8a)
- Gr92a (Gustatory receptor 92a)
- Gr93a (Gustatory receptor 93a)
- Gr93b (Gustatory receptor 93b)
- Gr93c (Gustatory receptor 93c)
- Gr93d (Gustatory receptor 93d)
- Gr94a (Gustatory receptor 94a)
- Gr97a (Gustatory receptor 97a)
- Gr98a (Gustatory receptor 98a)
- Gr98b (Gustatory receptor 98b)
- Gr98c (Gustatory receptor 98c)
- Gr98d (Gustatory receptor 98d)
- Gr9a (Gustatory receptor 9a)
- Grl36a (Gustatory receptor-like 36a)
- Grl36b (Gustatory receptor-like 36b)
- Grl40a (Gustatory receptor-like 40a)
- Grl43a (Gustatory receptor-like 43a)
- Grl58a (Gustatory receptor-like 58a)
- Grl62a (Gustatory receptor-like 62a)
- Grl62b (Gustatory receptor-like 62b)
- Grl62c (Gustatory receptor-like 62c)
- Grl65a (Gustatory receptor-like 65a)
- GrlHz (Gustatory receptor-like Holozoa)
- hoe1 (hoepel1)
- hoe2 (hoepel2)

Sodium channel subunits (NAC) (37):
- Nach (nach)
- para (paralytic)
- ppk (pickpocket)
- ppk10 (pickpocket 10)
- ppk11 (pickpocket 11)
- ppk12 (pickpocket 12)
- ppk13 (pickpocket 13)
- ppk14 (pickpocket 14)
- ppk15 (pickpocket 15)
- ppk16 (pickpocket 16)
- ppk17 (pickpocket 17)
- ppk18 (pickpocket 18)
- ppk19 (pickpocket 19)
- ppk20 (pickpocket 20)
- ppk21 (pickpocket 21)
- ppk22 (pickpocket 22)
- ppk23 (pickpocket 23)
- ppk24 (pickpocket 24)
- ppk25 (pickpocket 25)
- ppk26 (pickpocket 26)
- ppk27 (pickpocket 27)
- ppk28 (pickpocket 28)
- ppk29 (pickpocket 29)
- ppk3 (pickpocket 3)
- ppk30 (pickpocket 30)
- ppk31 (pickpocket 31)
- ppk5 (pickpocket 5)
- ppk6 (pickpocket 6)
- ppk7 (pickpocket 7)
- ppk8 (pickpocket 8)
- ppk9 (pickpocket 9)
- rpk (ripped pocket)
- Teh1 (tipE homolog 1)
- Teh2 (tipE homolog 2)
- Teh3 (tipE homolog 3)
- Teh4 (tipE homolog 4)
- tipE (temperature-induced paralytic E)

Otopetrin-like proton channels (OTOPL) (3):
- OtopLb (Otopetrin-like b)
- OtopLa (Otopetrin-like a)
- OtopLc (Otopetrin-like c)

Potassium channel subunits (KCN) (29):
CG10864, CG1688, CG33061, CG34396, CG42340, CG4239, CG42594, CG43155, eag, Elk, galene, Hk, Ih, Irk1, Irk2, Irk3, KCNQ, Ork1, sand, sei, Sh, Shab, Shal, Shaw, Shawl,
slo, SLO2, Task6, Task7

Non-selective cation channel subunits (NSCC) (114):
- Or46a (Odorant receptor 46a)
- Pzl (Piezo-like)
- Or43b (Odorant receptor 43b)
- Or47a (Odorant receptor 47a)
- CngA (Cyclic nucleotide-gated ion channel subunit A)
- Or94b (Odorant receptor 94b)
- CG14778 (uncharacterized protein)
- nan (nanchung)
- nAChRbeta1 (nicotinic Acetylcholine Receptor beta1)
- Or59a (Odorant receptor 59a)
- nAChRalpha5 (nicotinic Acetylcholine Receptor alpha5)
- unc79 (uncoordinated 79)
- nAChRalpha2 (nicotinic Acetylcholine Receptor alpha2)
- CG6878 (uncharacterized protein)
- Cngl (Cyclic nucleotide-gated ion channel-like)
- Or9a (Odorant receptor 9a)
- Or83a (Odorant receptor 83a)
- nAChRbeta2 (nicotinic Acetylcholine Receptor beta2)
- Piezo (piezo)
- nAChRalpha1 (nicotinic Acetylcholine Receptor alpha1)
- Or83c (Odorant receptor 83c)
- Orco (Odorant receptor co-receptor)
- Or19a (Odorant receptor 19a)
- plh (pasang lhamu)
- Or22a (Odorant receptor 22a)
- nAChRalpha7 (nicotinic Acetylcholine Receptor alpha7)
- trp (transient receptor potential)
- Or10a (Odorant receptor 10a)
- Mid1 (Mid1)
- Or2a (Odorant receptor 2a)
- Or65c (Odorant receptor 65c)
- Or94a (Odorant receptor 94a)
- Or42b (Odorant receptor 42b)
- CG30048 (uncharacterized protein)
- Or85e (Odorant receptor 85e)
- Or98b (Odorant receptor 98b)
- CG42260 (uncharacterized protein)
- Mpv17 (Mitochondrial inner membrane protein MPV17)
- Tmem63 (Transmembrane protein 63)
- Or74a (Odorant receptor 74a)
- nAChRalpha6 (nicotinic Acetylcholine Receptor alpha6)
- Or45a (Odorant receptor 45a)
- Or49b (Odorant receptor 49b)
- CG5906 (uncharacterized protein)
- Or43a (Odorant receptor 43a)
- Or82a (Odorant receptor 82a)
- Pkd2 (Polycystic kidney disease 2)
- Or47b (Odorant receptor 47b)
- Trpgamma (Transient receptor potential cation channel gamma)
- Or85c (Odorant receptor 85c)
- Or63a (Odorant receptor 63a)
- Or23a (Odorant receptor 23a)
- PRY (polycystine-related-Y)
- Or7a (Odorant receptor 7a)
- Trpm (Transient receptor potential cation channel, subfamily M)
- Or22c (Odorant receptor 22c)
- Or45b (Odorant receptor 45b)
- CG7970 (uncharacterized protein)
- Or71a (Odorant receptor 71a)
- na (narrow abdomen)
- nAChRalpha3 (nicotinic Acetylcholine Receptor alpha3)
- Or42a (Odorant receptor 42a)
- nompC (no mechanoreceptor potential C)
- Or56a (Odorant receptor 56a)
- Or92a (Odorant receptor 92a)
- Or59c (Odorant receptor 59c)
- CG1662 (uncharacterized protein)
- pain (painless)
- unc80 (uncoordinated 80)
- Or33a (Odorant receptor 33a)
- brv3 (brivido-3)
- wtrw (water witch)
- Or85f (Odorant receptor 85f)
- iav (inactive)
- CG42638 (uncharacterized protein)
- Or35a (Odorant receptor 35a)
- Or59b (Odorant receptor 59b)
- Or33b (Odorant receptor 33b)
- CG42685 (uncharacterized protein)
- Or85d (Odorant receptor 85d)
- nAChRalpha4 (nicotinic Acetylcholine Receptor alpha4)
- CG32262 (uncharacterized protein)
- Or98a (Odorant receptor 98a)
- Trpml (Transient receptor potential cation channel, mucolipin)
- CG32263 (uncharacterized protein)
- Or22b (Odorant receptor 22b)
- Or13a (Odorant receptor 13a)
- Or67c (Odorant receptor 67c)
- TrpA1 (Transient receptor potential cation channel A1)
- NaCP60E (Na channel protein 60E)
- Or85a (Odorant receptor 85a)
- brv2 (brivido-2)
- Tmc (Transmembrane channel-like)
- Or67a (Odorant receptor 67a)
- nAChRbeta3 (nicotinic Acetylcholine Receptor beta3)
- Or69a (Odorant receptor 69a)
- Or19b (Odorant receptor 19b)
- Or65a (Odorant receptor 65a)
- CngB (Cyclic nucleotide-gated ion channel subunit B)
- pyx (pyrexia)
- CG12355 (uncharacterized protein)
- brv1 (brivido-1)
- Or88a (Odorant receptor 88a)
- Or85b (Odorant receptor 85b)
- Or33c (Odorant receptor 33c)
- Or67d (Odorant receptor 67d)
- Or1a (Odorant receptor 1a)
- trpl (transient receptor potential-like)
- Or49a (Odorant receptor 49a)
- Or30a (Odorant receptor 30a)
- Or65b (Odorant receptor 65b)
- CG14777 (uncharacterized protein)
- Or67b (Odorant receptor 67b)
- Or24a (Odorant receptor 24a)

Cnnm-type mg[2+]-efflux transporter subunits (CNNM) (1):
- uex (unextended)

Calcium channel subunits (CAC) (31):
- GluRIIA (Glutamate receptor IIA)
- Ca-Ma2d (Ca[2+] channel Muscle-specific alpha2/delta subunit)
- GluRIIC (Glutamate receptor IIC)
- GluRIIE (Glutamate receptor IIE)
- CG16868 (uncharacterized protein)
- CG30379 (uncharacterized protein)
- stol (stolid)
- cac (cacophony)
- Recs1 (Recs1)
- GluRIIB (Glutamate receptor IIB)
- Ca-alpha1D (Ca[2+]-channel protein alpha[[1]] subunit D)
- Stim (Stromal interaction molecule)
- Ca-beta (Ca2+-channel-protein-beta-subunit)
- Itpr (Inositol 1,4,5,-trisphosphate receptor)
- Mics1 (Mitochondrial morphology and cristae structure 1)
- stj (straightjacket)
- BI-1 (Bax Inhibitor-1)
- MICU3 (Mitochondrial calcium uptake 3)
- CG4704 (uncharacterized protein)
- CG2076 (uncharacterized protein)
- MCU (Mitochondrial calcium uniporter)
- fwe (flower)
- EMRE (Essential MCU regulator)
- Lfg (Lifeguard)
- RyR (Ryanodine receptor)
- Nmda1 (N-methyl-D-aspartate receptor-associated protein)
- Ca-alpha1T (Ca[2+]-channel protein alpha[[1]] subunit T)
- GluRIID (Glutamate receptor IID)
- Orai (orai)
- MICU1 (Mitochondrial calcium uptake 1)
- CG10470 (uncharacterized protein)
